hsa-miR-452
Homo sapiens, Harmonizome dataset TargetScan Predicted Conserved microRNA Targets

microRNA 452. microRNAs (miRNAs) are short (20-24 nt) non-coding RNAs that are involved in post-transcriptional regulation of gene expression in multicellular organisms by affecting both the stability and translation of mRNAs. miRNAs are transcribed by RNA polymerase II as part of capped and polyadenylated primary transcripts (pri-miRNAs) that can be either protein-coding or non-coding. The primary transcript is cleaved by the Drosha ribonuclease III enzyme to produce an approximately 70-nt stem-loop precursor miRNA (pre-miRNA), which is further cleaved by the cytoplasmic Dicer ribonuclease to generate the mature miRNA and antisense miRNA star (miRNA*) products. The mature miRNA is incorporated into a RNA-induced silencing complex (RISC), which recognizes target mRNAs through imperfect base pairing with the miRNA and most commonly results in translational inhibition or destabilization of the target mRNA. The RefSeq represents the predicted microRNA stem-loop. [provided by RefSeq, Sep 2009] (NCBI Entrez Gene Database, 574412)

Link: http://www.targetscan.org/cgi-bin/targetscan/vert_70/targetscan.cgi?mirg=hsa-miR-452
Set type: microRNA
Association: target gene-microRNA associations predicted using conserved miRNA seed sequences
Measurement: association by computational motif search

Genes (340):
FILIP1L IMMP2L POU6F1 LAMC1 KCNH5 NAP1L5 ADD3 GPR173 ANAPC4 COL23A1 TIMP3 INTS8 SRCIN1 ARMC10 PSIP1 CASD1 ATXN7L3B DACT1 CNTN3 TIMP2 SUMO3 MAB21L2 EPS8 CHD2 ZNF532
ARF4 TMEM147 SOX7 PPP3CB CDKN1B ANKRD27 PURA LYZ FAM8A1 RNF139 RNF169 GABPA SEC61A2 NKIRAS1 SMARCA4 GPAT4 ABCB10 SERTAD2 TNFSF13B ELAVL2 STAM2 SEC23A MAPRE1 MB21D2 GRM3
PAX3 RAD23B SYNM NAPEPLD INTS15 EMC8 TAB3 SKP1 CAMK2G CEP350 NREP PLPP6 SNX18 RAI1 XKR6 RAB14 ANKS1B CNPPD1 ANK2 TMEM255A ATP2B1 RERE RYK CSTF3 DHX40
TTLL2 YWHAB NRP1 TRMT1L TCF20 ERBB4 PPP1R10 PACSIN2 SUPT6H DARS1 IGF2BP2 KCNIP1 TBX5 ZC3H6 CCNT2 CLYBL VEGFA NSD2 RUNX1 DSTN IRS2 FLRT2 MAP4K4 DR1 CPEB1
IREB2 IGF1R MYT1L RAB11FIP4 DAG1 HMGB3 SPTLC2 FRMD4A RGMB TLL2 BICD2 DYRK1A ROBO2 TENM1 TRA2B ST8SIA2 PAQR9 ATG14 AFF1 ERC2 SYPL2 ASAH1 CELF2 NEUROD6 SMAD4
OAZ2 TCAIM CSTPP1 PSMB2 XYLT1 STC1 RAB21 RNF145 PPP1R12B MIP CSMD1 RORA FBXW5 ANKIB1 CAB39 CRKL SNRK REXO1 RELN CASK ZNF362 PDE10A CYRIA MEIS1 RBFOX3
RPS6KA3 TMEM67 JAZF1 TMEM64 PISD MYEF2 SLC8A3 MTCL3 SPRYD7 LHX1 GPR137 HOXC13 EEF1AKMT2 TEAD1 NDST3 MAFB WNT4 LONP2 IL20RA PTPRJ MIER1 ATXN1L RANBP9 ARL1 GPR65
TMBIM6 DZIP1 ST3GAL2 REPS2 CNTD1 BCLAF3 RNF138 GPR6 MIPOL1 ADRA2A ARIH1 NAV3 GAP43 TRIM52 SMAD2 SLC23A2 EVI5 FBXO11 GLCCI1 MYCL CLHC1 SLC14A1 PAFAH1B1 PACS2 PPP2CA
CDK17 PHF21A ZEB1 CERS6 AMOTL2 UBE3A ARHGEF17 IGF1 KDM7A HTR2C FOXH1 DAAM1 KIT PSMA5 CYBRD1 HAPSTR1 KPNA4 NCOA7 SMURF1 CUX2 ARID2 BDNF THBD ZNF592 COPS2
SEZ6L CYTH3 MEF2C FGD4 BMI1 NCS1 COMMD3-BMI1 RABEP1 KCTD9 SAMD8 CNP FIGN RIMKLB LCORL UBA6 ATXN10 EPB41L1 SMIM12 LDLRAD3 LINC03122 VTI1A LRP2BP WNK1 C18orf32 SIRAL2
KLF12 SLC7A11 ZNF148 HIPK2 MMGT1 LNPK CANX RUSC2 NAA15 RPL17-C18orf32 LIFR ZYG11B STAC PTAR1 PALM2AKAP2 DAZ4 SYVN1 DAZ1 DAZ2 DAZ3 RAB11A GDF11 RIC1 E2F3 G2E3
SMARCA5 KCTD15 PRP4K TENT5C TMCC1 EPM2AIP1 CRTAP TRIQK RAPGEF1 PDE4D HDAC4 RNF157 MXD1 TPRG1 ABHD5 AGFG1 IPMK RPA1 GRIN3A PRDM16 CALML4 TCF4 ZNF248 CREB5 ZBTB38
GOSR2 TFAP2B MTF2 PAPPA ZFTA FRMPD4 TENT4B TMEM229B LIN7C ANKRD28 GAB1 ADAMTS5 RCOR1 AK3 MLEC TLK1 THRB ZNF518A PRKAA2 C11orf87 FOXP2 CACNA2D2 VAPB TMEM33 KCNN3
SAMD4A SEC22C QKI ZIC4 DYRK2 ESRRG ADARB2 AGPS ASPNAT FBXW2 SHANK2 GOLGA3 DCLK1 ELFN2 IRF4
